RP11-402P6.9
Homo sapiens, miEAA, NPInter mature

microRNAs (6):
hsa-miR-129-5p, hsa-miR-103a-2-5p, hsa-miR-149-3p, hsa-miR-129-2-3p, hsa-miR-6504-3p, hsa-miR-3064-3p
